Organism: Homo sapiens
Source: miEAA, NPInter mature

microRNAs (6):
hsa-miR-106a-3p, hsa-miR-1306-3p, hsa-miR-193b-3p, hsa-miR-214-5p, hsa-miR-224-5p, hsa-miR-575

microRNA set: MIR31HG
